PMC7299312-pgen.1008601.s013.xlsx-NUP Down All treatments-Unnamed 4
Homo sapiens, Enrichr library Rummagene signatures

Study: PMC7299312
Set type: gene sets mined from supplementary tables of open-access papers
Resource: https://rummagene.com/

Labelled down (10):
FMO2 CASP1 IQGAP2 ATP2B1 LYPD1 ANGPT1 ARHGAP18 GAB1 MYLK THRB
